GO term: membrane repolarization during cardiac muscle cell action potential
Species: Mus musculus
Database: Gene Ontology annotations
Description: The process in which ions are transported across a membrane such that the cardiac muscle cell plasma membrane potential changes in the direction from the positive membrane potential at the peak of the action potential towards the negative resting potential.
Identifier: GO:0086013
Parent terms: is a membrane repolarization during action potential; is a cardiac muscle cell membrane repolarization; part of cardiac muscle cell action potential
Child terms with annotated genes: membrane repolarization during bundle of His cell action potential (1); membrane repolarization during SA node cell action potential (1); membrane repolarization during atrial cardiac muscle cell action potential (4); membrane repolarization during ventricular cardiac muscle cell action potential (11)
Aspect: biological process
Evidence codes: IBA biological aspect of ancestor; IEA electronic annotation; ISO sequence orthology; NAS non-traceable author statement

Genes annotated directly (5):
- Kcnd3 (potassium voltage-gated channel, Shal-related family, member 3): involved in, IEA
- Kcnh2 (potassium voltage-gated channel, subfamily H (eag-related), member 2): involved in, IBA; ISO
- Kcne1 (potassium voltage-gated channel, Isk-related subfamily, member 1): involved in, NAS PMID:20974964; IEA; ISO
- Kcnq1 (potassium voltage-gated channel, subfamily Q, member 1): involved in, NAS PMID:20974964; IEA; ISO
- Kcnj2 (potassium inwardly-rectifying channel, subfamily J, member 2): involved in, IEA; ISO

Complexes and other annotated entities (1):
- KCNQ1-KCNE1 I(Ks) channel complex: involved in, NAS PMID:20974964

Further genes annotated to more specific terms (10):
- Kcne5 (potassium voltage-gated channel subfamily E regulatory subunit 5)
- Dlg1 (discs large MAGUK scaffold protein 1)
- Kcne3 (potassium voltage-gated channel, Isk-related subfamily, gene 3)
- Kcnn2 (potassium intermediate/small conductance calcium-activated channel, subfamily N, member 2)
- Kcnj5 (potassium inwardly-rectifying channel, subfamily J, member 5)
- Kcne4 (potassium voltage-gated channel, Isk-related subfamily, gene 4)
- Kcnj8 (potassium inwardly-rectifying channel, subfamily J, member 8)
- Kcna5 (potassium voltage-gated channel, shaker-related subfamily, member 5)
- Scn2b (sodium channel, voltage-gated, type II, beta)
- Kcne2 (potassium voltage-gated channel, Isk-related subfamily, gene 2)
